Organism: Macaca mulatta
Source: Gene Ontology annotations
Aspect: molecular function
Evidence codes: IBA biological aspect of ancestor; IEA electronic annotation

Genes annotated directly (5):
- IGFBP3 (insulin like growth factor binding protein 3): enables, IBA; IEA
- IGFBP5 (insulin like growth factor binding protein 5): enables, IBA
- IGFBP6 (insulin like growth factor binding protein 6): enables, IBA
- ITGB1 (integrin subunit beta 1): enables, IEA; IBA
- ITGB3 (integrin subunit beta 3): enables, IBA; IEA

Genes annotated directly: enables, IEA (16):
- CCDC80 (coiled-coil domain containing 80)
- CTSL (cathepsin L)
- CTSS (cathepsin S)
- EPHA1 (EPH receptor A1)
- FBLN1 (fibulin 1)
- HSD17B12 (hydroxysteroid 17-beta dehydrogenase 12)
- ITGAV (integrin subunit alpha V)
- LOXL3 (lysyl oxidase like 3)
- LRRC15 (leucine rich repeat containing 15)
- MFAP2 (microfibril associated protein 2)
- MYOC (myocilin)
- PLEKHA2 (pleckstrin homology domain containing A2)
- SSC5D (scavenger receptor cysteine rich family member with 5 domains)
- THBS1 (thrombospondin 1)
- TNFAIP6 (TNF alpha induced protein 6)
- VEGFA (vascular endothelial growth factor A)

GO term: fibronectin binding
Binding to a fibronectin, a group of related adhesive glycoproteins of high molecular weight found on the surface of animal cells, connective tissue matrices, and in extracellular fluids.
Identifier: GO:0001968
Parent terms: is a protein binding
